Organism: Mus musculus
Source: TFLink, small- and large-scale evidence (part 3 of 3)

Targets, continued:
Pus10, Pus7l, Pusl1, Pvr, Pwp1, Pwp2, Pwwp2a, Pwwp2b, Pxk, Pxn, Pygb, Pygl, Pygo2, Pym1, Pyroxd1, Qars1, Qdpr, Qki, Qng1, Qpctl, Qrfp, Qrich1, Qrsl1, Qser1, Qsox1,
Qtgal, Qtman, Qtrt1, Qtrt2, R3hcc1l, R3hdm2, Rab11a, Rab11b, Rab11fip1, Rab11fip2, Rab12, Rab13, Rab14, Rab18, Rab1a, Rab21, Rab22a, Rab23, Rab24, Rab26, Rab28, Rab29, Rab2b, Rab30, Rab33b,
Rab35, Rab3a, Rab3gap1, Rab3gap2, Rab3ip, Rab40c, Rab43, Rab4b, Rab5a, Rab5c, Rab5if, Rab6a, Rab7, Rab7b, Rab8a, Rabep2, Rabgap1, Rabgap1l, Rabgef1, Rabggtb, Rabif, Rabl2, Rabl3, Rabl6, Rac1,
Rac2, Rac3, Racgap1, Rad1, Rad17, Rad23a, Rad23b, Rad50, Rad51b, Rad52, Rad54l, Rad9b, Raet1e, Raf1, Rala, Ralb, Ralbp1, Ralgapa1, Ralgapa2, Ralgapb, Ralgds, Ralgps1, Ralgps2, Raly, Ramacl,
Ramp1, Ran, Ranbp2, Ranbp3, Ranbp3l, Ranbp6, Ranbp9, Rangap1, Rap1b, Rap1gap, Rap1gds1, Rap2a, Rap2c, Rapgef1, Rapgef2, Rapgef3, Rapgef4, Rapgef6, Raph1, Rapsn, Rara, Rarb, Rarg, Rars1, Rars2,
Rasa1, Rasa2, Rasa4, Rasal1, Rasd1, Rasgef1c, Rasgrf1, Rasgrf2, Rasgrp1, Rasgrp2, Rasgrp3, Rasgrp4, Rasl2-9, Rassf1, Rassf4, Rassf5, Rassf6, Raver1, Rb1, Rb1cc1, Rbak, Rbbp6, Rbbp7, Rbbp8, Rbbp9,
Rbck1, Rbfox2, Rbis, Rbks, Rbl1, Rbm12b2, Rbm14, Rbm15, Rbm17, Rbm18, Rbm19, Rbm20, Rbm22, Rbm25, Rbm26, Rbm27, Rbm33, Rbm34, Rbm38, Rbm39, Rbm4, Rbm43, Rbm44, Rbm47, Rbm48,
Rbm4b, Rbm5, Rbm6, Rbm7, Rbm8a, Rbms1, Rbms2, Rbmxl1, Rbmxl2, Rbpj, Rbpms, Rbsn, Rbx1, Rc3h1, Rc3h2, Rcan1, Rcan3, Rcbtb1, Rcbtb2, Rcc1, Rcc1l, Rcc2, Rccd1, Rce1, Rchy1,
Rcl1, Rcn1, Rcor1, Rcor3, Rcsd1, Rdh10, Rdh11, Rdh13, Rdh14, Rdh5, Rdm1, Rec114, Recql, Recql4, Recql5, Reep2, Reep3, Reep5, Reg4, Rela, Relb, Relch, Rell2, Reln, Relt,
Repin1, Reps1, Rer1, Resf1, Rest, Retreg1, Retreg2, Rev1, Rev3l, Rex1bd, Rexo1, Rexo2, Rexo4, Rfc1, Rfc2, Rfc3, Rfc4, Rfc5, Rfesd, Rffl, Rfk, Rfng, Rfpl4b, Rft1, Rftn1,
Rfx1, Rfx2, Rfx3, Rfx5, Rfx7, Rfxap, Rgcc, Rgl1, Rgp1, Rgs1, Rgs10, Rgs12, Rgs14, Rgs18, Rgs19, Rgs2, Rgs3, Rgs8, Rgs9, Rhbdd1, Rhbdd2, Rhbdd3, Rhbdf2, Rheb, Rhebl1,
Rhno1, Rhoa, Rhobtb1, Rhoc, Rhof, Rhog, Rhoh, Rhoj, Rhoq, Rhot1, Rhot2, Rhpn1, Ric8a, Ric8b, Rictor, Rif1, Rigi, Rilp, Rilpl1, Rilpl2, Rin1, Rin2, Rin3, Rint1, Riok2,
Riok3, Riox1, Riox2, Ripk1, Ripk2, Ripor1, Ripor2, Rita1, Rlf, Rmc1, Rmdn1, Rmdn3, Rmi1, Rmi2, Rmnd1, Rmnd5a, Rmnd5b, Rmp64, Rnase10, Rnase6, Rnaseh1, Rnaseh2a, Rnaseh2b, Rnaseh2c, Rnasel,
Rnd1, Rnd2, Rnd3, Rnf10, Rnf103, Rnf11, Rnf111, Rnf113a1, Rnf114, Rnf115, Rnf121, Rnf122, Rnf123, Rnf126, Rnf128, Rnf13, Rnf130, Rnf135, Rnf138, Rnf139, Rnf14, Rnf141, Rnf145, Rnf146, Rnf149,
Rnf151, Rnf157, Rnf166, Rnf167, Rnf168, Rnf17, Rnf170, Rnf19a, Rnf19b, Rnf2, Rnf20, Rnf213, Rnf214, Rnf215, Rnf216, Rnf217, Rnf220, Rnf225, Rnf227, Rnf24, Rnf25, Rnf26, Rnf31, Rnf34, Rnf38,
Rnf4, Rnf41, Rnf44, Rnf5, Rnf6, Rnf7, Rnf7l, Rnf8, Rnft1, Rnh1, Rnls, Rnmt, Rnpc3, Rnpep, Rnpepl1, Rnps1, Ro60, Rock1, Rock2, Rogdi, Rom1, Romo1, Ropn1l, Rora, Rpa1,
Rpa3, Rpap1, Rpap2, Rpf1, Rpf2, Rpgrip1, Rpgrip1l, Rpia, Rpl10, Rpl10a, Rpl11, Rpl12, Rpl13, Rpl13a, Rpl14, Rpl15, Rpl18, Rpl19, Rpl21, Rpl22, Rpl22l1, Rpl23, Rpl23a, Rpl24, Rpl26,
Rpl27, Rpl27a, Rpl28, Rpl29, Rpl3, Rpl30, Rpl31, Rpl32, Rpl34, Rpl35, Rpl35a, Rpl36, Rpl36a, Rpl37, Rpl37a, Rpl38, Rpl39, Rpl4, Rpl41, Rpl5, Rpl6, Rpl7, Rpl7a, Rpl8, Rpl9,
Rpl9-ps1, Rplp0, Rplp1, Rplp2, Rpn2, Rpp14, Rpp25, Rpp38, Rprd1a, Rprd1b, Rprd2, Rps11, Rps12, Rps13, Rps14, Rps15, Rps15a, Rps17, Rps19, Rps19bp1, Rps2, Rps20, Rps21, Rps23, Rps24,
Rps25, Rps26, Rps27, Rps27a, Rps27l, Rps29, Rps3, Rps3a1, Rps4x, Rps5, Rps6, Rps6ka1, Rps6ka2, Rps6ka3, Rps6ka4, Rps6ka5, Rps6kb1, Rps6kc1, Rps7, Rps8, Rps9, Rpsa, Rptor, Rpusd2, Rpusd4,
Rrad, Rragc, Rragd, Rras, Rrbp1, Rreb1, Rrm1, Rrm2b, Rrn3, Rrp1, Rrp15, Rrp1b, Rrp36, Rrp7a, Rrp8, Rrp9, Rrs1, Rsad1, Rsad2, Rsbn1, Rsbn1l, Rsl24d1, Rsph1, Rsph10b, Rsph3a,
Rsph3b, Rsrc1, Rsrc2, Rsrp1, Rtcb, Rtel1, Rtf2, Rtl5, Rtn3, Rtn4, Rtn4ip1, Rtp4, Rtraf, Rubcn, Rufy1, Rufy3, Rundc1, Rundc3b, Runx2, Runx3, Rusc1, Rusc2, Rusf1, Ruvbl2, Rwdd1,
Rwdd2a, Rwdd2b, Rwdd4a, Rxfp2, Rxylt1, Rybp, S100a1, S100a11, S100a13, S100a16, S100a2, S100a3, S100a4, S100a8, S100pbp, S1pr2, Saal1, Sack1f, Sack1h, Sacm1l, Sacs, Sae1, Safb, Safb2, Sall4,
Samd1, Samd11, Samd15, Samd4, Samd8, Samd9l, Samhd1, Samm50, Samsn1, Samtor, Sanbr, Sap30, Sap30bp, Sap30l, Sar1a, Sar1b, Saraf, Sardh, Sarm1, Sart3, Sass6, Sat1, Satb1, Sav1, Sbds,
Sbf1, Sbf2, Sbno1, Sbno2, Sbp, Sbsn, Sc5d, Scaf1, Scaf11, Scaf4, Scaf8, Scamp2, Scamp3, Scamp4, Scamp5, Scand1, Scap, Scarb1, Scarb2, Scarf1, Sccpdh, Scd4, Scfd1, Scfd2, Scg5,
Scgb1c1, Schip1, Scimp, Sclt1, Scly, Scml4, Scn1b, Scn5a, Scn8a, Scnm1, Sco1, Sco2, Scoc, Scp2, Scpep1, Scrib, Scrn2, Scrn3, Scrt1, Scrt2, Sct, Scyl2, Scyl3, Sdad1, Sdc4,
Sdcbp, Sdcbp2, Sdccag8, Sde2, Sdf2, Sdf2l1, Sdf4, Sdha, Sdhaf2, Sdhc, Sdhd, Sdk1, Sec11a, Sec11c, Sec13, Sec14l1, Sec14l2, Sec16a, Sec22a, Sec22b, Sec22c, Sec23a, Sec23b, Sec24a, Sec24b,
Sec24c, Sec24d, Sec31a, Sec61a1, Sec61a2, Sec61g, Sec62, Sec63, Secisbp2, Secisbp2l, Sectm1b, Seh1l, Sel1l, Sel1l2, Selenof, Selenoi, Selenok, Selenom, Selenop, Selenos, Selenot, Selenow, Sell, Selplg, Sem1,
Sema3b, Sema3f, Sema4a, Sema4b, Sema4d, Sema5b, Sema6b, Sema6c, Sema6d, Senp1, Senp3, Senp5, Senp6, Senp8, Sepsecs, Septin10, Septin11, Septin14, Septin2, Septin7, Septin8, Septin9, Serac1, Serbp1, Serf2,
Sergef, Serhl, Serinc1, Serinc4, Serinc5, Serp2, Serpina1e, Serpina3f, Serpina3g, Serpinb10, Serpinb12, Serpinb8, Serpinb9, Serpinf1, Serpini1, Sertad1, Sertad2, Sertad3, Sesn1, Sesn2, Sestd1, Set, Setd1a, Setd1b, Setd2,
Setd3, Setd5, Setd6, Setd7, Setdb2, Setmar, Setx, Sez6l2, Sf1, Sf3a1, Sf3a2, Sf3a3, Sf3b1, Sf3b2, Sf3b3, Sf3b4, Sf3b6, Sfi1, Sfmbt1, Sfpq, Sfr1, Sfrp2, Sfswap, Sft2d2, Sftpc,
Sfxn5, Sgca, Sgf29, Sgip1, Sgk1, Sgk2, Sgk3, Sgms1, Sgms2, Sgo1, Sgo2, Sgpl1, Sgpp2, Sgsh, Sgsm2, Sgsm3, Sgtb, Sh2b1, Sh2b2, Sh2b3, Sh2d1b1, Sh2d6, Sh3bgrl, Sh3bgrl2, Sh3bgrl3,
Sh3bp1, Sh3bp2, Sh3bp4, Sh3bp5, Sh3bp5l, Sh3gl1, Sh3glb1, Sh3tc1, Shank1, Sharpin, Shb, Shc4, Shcbp1l, She, Shfl, Shisa3, Shisa5, Shisal2b, Shkbp1, Shld1, Shld2, Shmt1, Shoc2, Shox2, Shq1,
Shroom3, Siah1a, Siah2, Sidt1, Sidt2, Siglec1, Siglec5, Siglece, Siglecg, Siglech, Sigmar1, Sik1, Sik2, Sik3, Sike1, Simc1, Sin3b, Sinhcaf, Sipa1l1, Sipa1l3, Sir2l1, Siral2, Sirpa, Sirt1, Sirt2,
Sirt3, Sirt4, Sirt6, Sirt7, Siva1, Six1, Six5, Ska3, Ski, Skic3, Skic8, Skil, Skp1, Skp2, Sla, Slain2, Slamf6, Slamf7, Slamf8, Slamf9, Slbp, Slc10a3, Slc10a6, Slc10a7, Slc11a1,
Slc11a2, Slc12a4, Slc12a6, Slc12a7, Slc12a9, Slc13a1, Slc13a3, Slc14a1, Slc15a3, Slc15a4, Slc16a1, Slc16a14, Slc16a3, Slc16a6, Slc17a3, Slc17a5, Slc17a8, Slc18a1, Slc19a1, Slc1a2, Slc1a4, Slc1a5, Slc20a1, Slc22a15, Slc22a16,
Slc22a21, Slc22a23, Slc22a4, Slc22a5, Slc23a1, Slc23a2, Slc23a4, Slc25a12, Slc25a16, Slc25a17, Slc25a2, Slc25a20, Slc25a22, Slc25a25, Slc25a27, Slc25a28, Slc25a29, Slc25a3, Slc25a31, Slc25a32, Slc25a36, Slc25a38, Slc25a39, Slc25a4, Slc25a40,
Slc25a42, Slc25a43, Slc25a45, Slc25a46, Slc25a51, Slc25a53, Slc25a54, Slc26a11, Slc26a2, Slc26a6, Slc26a9, Slc27a1, Slc27a2, Slc27a4, Slc28a2, Slc29a1, Slc29a2, Slc29a3, Slc2a1, Slc2a3, Slc2a6, Slc2a9, Slc30a1, Slc30a3, Slc30a5,
Slc30a6, Slc30a7, Slc30a9, Slc31a1, Slc31a2, Slc33a1, Slc34a3, Slc35a1, Slc35a2, Slc35a3, Slc35a4, Slc35a5, Slc35b1, Slc35b2, Slc35b3, Slc35b4, Slc35c1, Slc35e1, Slc35e2, Slc35e3, Slc35f5, Slc35f6, Slc35h1, Slc36a2, Slc36a4,
Slc37a2, Slc37a3, Slc37a4, Slc38a1, Slc38a10, Slc38a6, Slc39a10, Slc39a13, Slc39a14, Slc39a3, Slc39a4, Slc39a6, Slc39a8, Slc39a9, Slc3a2, Slc41a1, Slc41a2, Slc43a2, Slc44a1, Slc45a3, Slc45a4, Slc49a3, Slc49a4, Slc4a11, Slc4a1ap,
Slc4a2, Slc4a7, Slc4a8, Slc50a1, Slc52a2, Slc5a3, Slc5a4b, Slc5a5, Slc5a6, Slc60a1, Slc60a2a, Slc60a2c, Slc61a1, Slc66a1, Slc66a2, Slc66a3, Slc67a1, Slc67a2, Slc68a1, Slc68a2, Slc6a1, Slc6a12, Slc6a15, Slc6a16, Slc6a19,
Slc6a20a, Slc6a20b, Slc6a21, Slc6a6, Slc72a1, Slc75a1, Slc7a1, Slc7a11, Slc7a3, Slc7a5, Slc7a6, Slc7a6os, Slc7a7, Slc7a8, Slc8b1, Slc9a1, Slc9a2, Slc9a3, Slc9a4, Slc9a8, Slc9b2, Slc9d1, Slco2a1, Slco2b1, Slco3a1,
Slco4a1, Slco5a1, Slco6d1, Slf1, Slf2, Slfn2, Slfn3, Slfn4, Slfn5, Slfn8, Slfn9, Slirp, Slitrk5, Slk, Slmap, Slpi, Sltm, Slx1b, Slx4, Slx4ip, Slx9, Smad1, Smad2, Smad3, Smad4,
Smad7, Smap2, Smarca4, Smarca5, Smarcad1, Smarcal1, Smarcb1, Smarcc1, Smarcc2, Smarcd2, Smarce1, Smc1a, Smc3, Smc5, Smc6, Smchd1, Smcr8, Smdt1, Smg1, Smg5, Smg6, Smg7, Smg8, Smg9, Smim1,
Smim10l1, Smim11, Smim13, Smim14, Smim15, Smim17, Smim19, Smim24, Smim26, Smim3, Smim30, Smim35, Smim7, Smim8, Smn1, Smndc1, Smok2a, Smox, Smpd4, Smpdl3a, Sms, Smu1, Smurf1, Smurf2, Smyd2,
Smyd3, Smyd4, Smyd5, Snap29, Snap47, Snapc1, Snapc3, Snapc4, Snapc5, Snapin, Snd1, Snf8, Snhg16, Snip1, Snrk, Snrnp200, Snrnp27, Snrnp35, Snrnp48, Snrnp70, Snrpa, Snrpa1, Snrpb, Snrpc, Snrpd1,
Snrpd2, Snrpd3, Snrpe, Snrpg, Sntb2, Snu13, Snupn, Snw1, Snx1, Snx10, Snx11, Snx13, Snx14, Snx15, Snx16, Snx17, Snx18, Snx19, Snx2, Snx20, Snx21, Snx25, Snx27, Snx29, Snx3,
Snx30, Snx32, Snx5, Snx7, Snx8, Snx9, Soat1, Soat2, Socs1, Socs2, Socs3, Socs4, Socs5, Socs7, Sod1, Son, Sorcs1, Sorl1, Sort1, Sos2, Sowahc, Sox12, Sp1, Sp100, Sp110,
Sp140, Sp140l1, Sp140l2, Sp2, Sp3, Sp6, Sp7, Spaca3, Spaca6, Spaca9, Spag4, Spag5, Spag6, Spag7, Spag9, Spart, Spast, Spata1, Spata13, Spata2, Spata3, Spata31d1e, Spata31e2, Spata33, Spata6,
Spata6l, Spats1, Spcs1, Spcs2, Spcs3, Spdl1, Spdya, Spdye4b, Specc1, Specc1l, Speer1d, Speer1f, Speer4c2, Spef1l, Speg, Spg11, Spg21, Spg7, Sphk1, Sphk2, Spi1, Spice1, Spin1, Spink10, Spink2,
Spint2, Spire1, Spire2, Spmap2, Spmip1, Spmip11, Spmip7, Spns1, Spns2, Spns3, Spocd1, Spon2, Spop, Spout1, Spp1, Sppl2a, Sppl2b, Spr, Spred1, Spred2, Sprtn, Spry2, Spryd3, Spryd4, Spsb1,
Spsb3, Sptan1, Sptbn4, Sptlc1, Sptlc2, Spty2d1, Spz1, Sqle, Sqor, Sqstm1, Sra1, Src, Srcap, Srcin1, Srd5a1, Srd5a3, Srebf1, Srebf2, Srek1ip1, Srfbp1, Srgap1, Srgap2, Srgap3, Srgn, Sri,
Srl, Srp19, Srp54a, Srp68, Srp72, Srp9, Srpk2, Srpra, Srr, Srrd, Srrm1, Srrm2, Srrm3, Srsf1, Srsf10, Srsf11, Srsf2, Srsf4, Srsf5, Srsf6, Srsf7, Srsf9, Srxn1, Ss18, Ss18l1,
Ssbp1, Ssbp2, Ssbp3, Ssbp4, Ssc4d, Ssh2, Ssh3, Ssmem1, Ssna1, Ssr1, Ssr2, Ssr3, Ssr4, Ssrp1, St13, St18, St3gal3, St3gal4, St3gal5, St3gal6, St6gal1, St6galnac1, St6galnac4, St6galnac6, St7,
St7l, St8sia1, St8sia4, Stab1, Stac3, Stag1, Stag2, Stag3, Stam, Stam2, Stambp, Stambpl1, Stap1, Stap2, Stard10, Stard3, Stard3nl, Stard4, Stard5, Stard6, Stard7, Stard9, Stat3, Stat5a, Stat5b,
Stat6, Stau1, Steap1, Steap3, Stim2, Stimate, Sting1, Stip1, Stk10, Stk11, Stk11ip, Stk16, Stk24, Stk32c, Stk36, Stk38, Stk4, Stk40, Stkld1, Stmn1, Stn1, Stom, Stoml1, Stoml2, Ston2,
Stpg1, Stpg2, Stra6l, Strada, Stradb, Strap, Strbp, Strip1, Strip2, Strn3, Strn4, Stt3a, Stt3b, Stub1, Stum, Stx11, Stx16, Stx18, Stx2, Stx3, Stx4a, Stx5a, Stx6, Stx7, Stx8,
Stxbp2, Stxbp3, Stxbp4, Stxbp5, Stxbp6, Styk1, Styx, Styxl1, Sub1, Sucla2, Suclg1, Sucnr1, Suco, Suds3, Sufu, Sugct, Sugp1, Sugp2, Sugt1, Sulf2, Sult1a1, Sult2b1, Sumf1, Sumf2, Sumo1,
Sumo2, Sumo3, Sun1, Sun2, Sun3, Supt16, Supt20, Supt3, Supt5, Supt6, Supt7l, Supv3l1, Surf1, Surf2, Surf4, Susd1, Susd3, Susd4, Sval1, Svil, Svop, Swap70, Swi5, Swsap1, Swt1,
Syce1l, Syce3, Sycp2l, Sycp3, Syf2, Syk, Sympk, Syn1, Syncrip, Syne2, Syne3, Syne4, Syngap1, Synj1, Synj2, Synj2bp, Synpo, Synrg, Sypl1, Sys1, Syt11, Syt17, Syt2, Syt7, Syt8,
Syvn1, Szrd1, Szt2, Taar4, Tab1, Tab2, Tacc1, Tacc3, Taco1, Tada1, Tada2a, Tada3, Taf1, Taf10, Taf12, Taf13, Taf15, Taf1b, Taf1c, Taf1d, Taf4, Taf5, Taf5l, Taf6, Taf6l,
Taf7, Taf7l2, Taf8, Taf9, Tafa3, Tagap, Tagln2, Tal1, Tal2, Taldo1, Tamalin, Tamm41, Tanc1, Tanc2, Tank, Taok1, Taok2, Taok3, Tap1, Tap2, Tapbp, Tapbpl, Tapt1, Tarbp2, Tardbp,
Tarm1, Tars2, Tars3, Tas1r1, Tas2r138, Tas2r16, Tasl2, Tasor2, Tasp1, Tatdn1, Tatdn2, Tatdn3, Tax1bp1, Taz, Tbc1d1, Tbc1d10a, Tbc1d10b, Tbc1d10c, Tbc1d13, Tbc1d14, Tbc1d15, Tbc1d16, Tbc1d17, Tbc1d19, Tbc1d20,
Tbc1d22a, Tbc1d22b, Tbc1d2b, Tbc1d30, Tbc1d31, Tbc1d32, Tbc1d4, Tbc1d5, Tbc1d7, Tbc1d9, Tbc1d9b, Tbca, Tbcb, Tbcc, Tbccd1, Tbcd, Tbce, Tbcel, Tbck, Tbk1, Tbkbp1, Tbl1xr1, Tbl2, Tbl3, Tbp,
Tbpl1, Tbr1, Tbrg1, Tbrg4, Tbxas1, Tcaf3, Tcaim, Tcam1, Tcea1, Tcea2, Tceanc, Tceanc2, Tcerg1, Tcf12, Tcf23, Tcf25, Tcf3, Tcf4, Tcf7l2, Tchp, Tcirg1, Tcof1, Tcp1, Tcp11l2, Tcta,
Tcte2, Tdg, Tdp2, Tdpoz4, Tdrd3, Tdrd5, Tdrd7, Tdrd9, Tdrkh, Tead2, Tec, Tecpr1, Tecpr2, Tef, Tefm, Telo2, Ten1, Tenm2, Tent2, Tent4a, Tent4b, Tent5a, Tent5d, Tep1, Tepsin,
Terf2, Tes, Tesc, Tesk1, Tesk2, Tesmin, Tespa1, Tet2, Tet3, Tex12, Tex2, Tex264, Tex30, Tex48, Tex9, Tfam, Tfb1m, Tfb2m, Tfdp2, Tfe3, Tfeb, Tfec, Tfg, Tfip11, Tfpi,
Tfrc, Tg, Tgds, Tgfbr2, Tgfbrap1, Tgif1, Tgif2, Tgs1, Tgtp1, Tgtp2, Thada, Thap1, Thap12, Thap2, Thap4, Thap7, Thbd, Thbs1, Them4, Them7, Thg1l, Thnsl1, Thoc1, Thoc2, Thoc2l,
Thoc3, Thoc6, Thrap3, Thrb, Thtpa, Thumpd3, Thy1, Tia1, Tial1, Tiam1, Tiam2, Ticam1, Ticrr, Tifa, Tigar, Tigd3, Tigd5, Timcc, Timd2, Timd4, Timeless, Timm10, Timm10b, Timm13, Timm17a,
Timm17b, Timm21, Timm22, Timm23, Timm29, Timm44, Timm50, Timm8b, Timm9, Timmdc1, Timp2, Timp4, Tinag, Tiparp, Tipin, Tiprl, Tirap, Tjap1, Tjp3, Tkt, Tlcd1, Tlcd2, Tlcd3a, Tle1, Tle2,
Tle3, Tle4, Tle6, Tlk1, Tlk2, Tll2, Tln1, Tlnrd1, Tlr1, Tlr11, Tlr12, Tlr2, Tlr3, Tlr4, Tlr5, Tlr6, Tlr7, Tlr9, Tlx2, Tlx3, Tm2d1, Tm2d2, Tm6sf1, Tm6sf2, Tm7sf2,
Tm7sf3, Tm9sf1, Tm9sf2, Tm9sf3, Tm9sf4, Tma16, Tma7, Tmbim1, Tmbim4, Tmbim6, Tmc3, Tmc6, Tmc8, Tmcc1, Tmcc2, Tmcc3, Tmco1, Tmco4, Tmco6, Tmed1, Tmed2, Tmed3, Tmed4, Tmed5, Tmed7,
Tmed9, Tmem100, Tmem101, Tmem106a, Tmem106b, Tmem106c, Tmem11, Tmem116, Tmem120a, Tmem120b, Tmem123, Tmem126a, Tmem128, Tmem129, Tmem131, Tmem131l, Tmem132e, Tmem135, Tmem140, Tmem141, Tmem144, Tmem14a, Tmem14c, Tmem150c, Tmem151a,
Tmem154, Tmem156, Tmem161a, Tmem164, Tmem165, Tmem167, Tmem167b, Tmem168, Tmem170b, Tmem175, Tmem179b, Tmem184b, Tmem184c, Tmem186, Tmem19, Tmem190, Tmem191, Tmem192, Tmem198, Tmem203, Tmem208, Tmem214, Tmem217, Tmem219, Tmem222,
Tmem223, Tmem229b, Tmem230, Tmem237, Tmem240, Tmem243, Tmem247, Tmem248, Tmem256, Tmem258, Tmem259, Tmem26, Tmem260, Tmem265, Tmem266, Tmem267, Tmem268, Tmem270, Tmem271rt, Tmem273, Tmem33, Tmem35b, Tmem38b, Tmem39a, Tmem39b,
Tmem40, Tmem41a, Tmem42, Tmem43, Tmem50a, Tmem51, Tmem53, Tmem59, Tmem60, Tmem63b, Tmem65, Tmem67, Tmem68, Tmem71, Tmem79, Tmem80, Tmem81, Tmem82, Tmem86b, Tmem87a, Tmem87b, Tmem91, Tmem94, Tmem97, Tmem9b,
Tmf1, Tmigd1, Tmigd3, Tmod1, Tmod3, Tmod4, Tmprss11a, Tmprss11d, Tmprss6, Tmprss9, Tmsb4x, Tmt1a, Tmtc2, Tmtc3, Tmtc4, Tmub1, Tmx1, Tmx2, Tmx3, Tmx4, Tnc, Tnf, Tnfaip1, Tnfaip2, Tnfaip3,
Tnfaip6, Tnfaip8, Tnfaip8l1, Tnfrsf12a, Tnfrsf14, Tnfrsf1a, Tnfrsf1b, Tnfrsf23, Tnfrsf9, Tnfsf10, Tnfsf13b, Tnfsf14, Tnfsf18, Tnfsf8, Tnfsf9, Tnip1, Tnip2, Tnip3, Tnks, Tnks2, Tnni2, Tnpo1, Tnpo3, Tnrc18, Tnrc6a,
Tnrc6b, Tns1, Tns3, Tns4, Tob1, Tob2, Toe1, Tollip, Tom1l2, Tomm20, Tomm22, Tomm34, Tomm40, Tomm40l, Tomm5, Tomm6, Tomm7, Tomm70a, Tomt, Top1, Top1mt, Top2b, Top3a, Top3b, Topbp1,
Tor1a, Tor1aip1, Tor1aip2, Tor1b, Tor2a, Tor3a, Tor4a, Tox2, Tox4, Tpcn2, Tpd52, Tpgs2, Tpi1, Tpk1, Tpm1, Tpm3, Tpmt, Tpp2, Tpr, Tpra1, Tprg1l, Tpst2, Tpt1, Tra2a, Tra2b,
Trabd, Tradd, Traf1, Traf3, Traf3ip3, Traf5, Traf6, Traf7, Trafd1, Traip, Traj26, Traj37, Trak2, Tram2, Trank1, Trap1, Trappc1, Trappc10, Trappc11, Trappc13, Trappc14, Trappc2, Trappc2b, Trappc2l, Trappc3,
Trappc4, Trappc6a, Trappc8, Trappc9, Trbv1, Trbv14, Trdmt1, Trem1, Trem2, Trem3, Treml4, Treml6, Trex1, Trf, Triap1, Trib1, Trib3, Trim12a, Trim12c, Trim13, Trim14, Trim17, Trim2, Trim21, Trim23,
Trim24, Trim25, Trim26, Trim27, Trim28, Trim3, Trim30a, Trim30b, Trim30c, Trim30d, Trim32, Trim34a, Trim34b, Trim35, Trim36, Trim37, Trim44, Trim45, Trim46, Trim47, Trim5, Trim56, Trim6, Trim63, Trim65,
Trim7, Trim80, Triobp, Trip10, Trip11, Trip12, Trip13, Trip4, Triqk, Trir, Trit1, Trmo, Trmt1, Trmt10a, Trmt10b, Trmt10c, Trmt11, Trmt112, Trmt1l, Trmt44, Trmt5, Trmt6, Trmu, Troap, Trp53,
Trp53bp1, Trp53bp2, Trp53inp1, Trp53inp2, Trp53rka, Trp53rkb, Trpc1, Trpc4ap, Trpm2, Trpm5, Trpm7, Trpm8, Trps1, Trpt1, Trpv2, Trpv4, Trrap, Trub2, Tsacc, Tsc1, Tsc22d1, Tsc22d2, Tsc22d3, Tsc22d4, Tsen15,
Tsen2, Tsen34, Tsen54, Tsfm, Tsg101, Tsga10, Tsga13, Tshr, Tsku, Tsn, Tsnax, Tsnaxip1, Tspan14, Tspan32, Tspan33, Tspan4, Tspan5, Tspan8, Tspear, Tspo, Tspoap1, Tspyl1, Tspyl3, Tspyl5, Tsr1,
Tsr3, Tssk6, Tst, Tstd2, Ttbk2, Ttc1, Ttc13, Ttc14, Ttc16, Ttc17, Ttc19, Ttc21a, Ttc21b, Ttc28, Ttc29, Ttc32, Ttc33, Ttc36, Ttc39a, Ttc39b, Ttc39c, Ttc39d, Ttc4, Ttc41, Ttc5,
Ttc7, Ttc9c, Ttf1, Tti1, Tti2, Ttk, Ttll1, Ttll11, Ttll12, Ttll2, Ttll3, Ttll5, Ttn, Ttpal, Ttyh1, Ttyh2, Ttyh3, Tuba1a, Tuba1b, Tuba1c, Tuba4a, Tuba8, Tubb1, Tubb2a, Tubb2b,
Tubb4b, Tubb5, Tubb6, Tubd1, Tube1, Tubg2, Tubgcp2, Tubgcp3, Tubgcp4, Tubgcp5, Tubgcp6, Tufm, Tulp4, Tusc2, Tusc3, Tut1, Tut4, Tvp23b, Twf1, Twf2, Twnk, Txlnb, Txn1, Txn2, Txndc11,
Txndc12, Txndc16, Txndc17, Txndc9, Txnip, Txnl1, Txnl4a, Txnl4b, Txnrd1, Tyk2, Tyms, Tyro3, Tyrobp, Tysnd1, Tyw1, Tyw3, Tyw5, U2af1, U2af1l4, U2af2, U2surp, Uap1, Uap1l1, Uba2, Uba3,
Uba5, Uba52, Uba6, Uba7, Ubac1, Ubac2, Ubald1, Ubald2, Ubap1, Ubap2, Ubap2l, Ubash3a, Ubash3b, Ubb, Ubc, Ube2a, Ube2b, Ube2c, Ube2d2a, Ube2d3, Ube2e1, Ube2e2, Ube2e3, Ube2f, Ube2g1,
Ube2g2, Ube2h, Ube2i, Ube2j1, Ube2j2, Ube2k, Ube2l3, Ube2l6, Ube2m, Ube2n, Ube2q1, Ube2q2, Ube2r2, Ube2s, Ube2t, Ube2v1, Ube2v2, Ube2w, Ube2z, Ube3a, Ube3b, Ube3c, Ube4a, Ubl3, Ubl4a,
Ubl7, Ublcp1, Ubn1, Ubn2, Ubp1, Ubqln1, Ubqln2, Ubqln4, Ubr1, Ubr3, Ubr4, Ubr5, Ubr7, Ubtd1, Ubtd2, Ubxn1, Ubxn11, Ubxn2b, Ubxn4, Ubxn6, Ubxn7, Ubxn8, Uchl1, Uchl5, Uck1,
Uck2, Uckl1, Ucn2, Ucp2, Uevld, Ufl1, Ufm1, Ufsp1, Ufsp2, Ugcg, Ugdh, Uggt1, Ugp2, Ugt1a1, Ugt1a6a, Uhmk1, Uhrf1, Uhrf2, Ulbp1, Ulk1, Ulk2, Ulk3, Ulk4, Umad1, Unc119,
Unc13a, Unc13d, Unc45a, Unc50, Unc5a, Unc5b, Unc93b1, Ung, Unk, Uox, Upb1, Upf1, Upf2, Upf3a, Upk2, Upk3bl, Upp1, Upp2, Uqcc1, Uqcc2, Uqcc3, Uqcc4, Uqcc6, Uqcr10, Uqcrc1,
Uqcrc2, Uqcrfs1, Uqcrh, Uqcrq, Urb2, Urgcp, Uri1, Urod, Uros, Usb1, Use1, Usf1, Usf2, Ushbp1, Uso1, Usp1, Usp10, Usp12, Usp15, Usp16, Usp18, Usp19, Usp2, Usp21, Usp22,
Usp24, Usp25, Usp27x, Usp28, Usp3, Usp30, Usp31, Usp32, Usp33, Usp34, Usp35, Usp36, Usp37, Usp38, Usp39, Usp4, Usp40, Usp42, Usp45, Usp46, Usp48, Usp5, Usp53, Usp54, Usp6nl,
Usp8, Usp9x, Uspl1, Ust, Utf1, Utp14b, Utp15, Utp18, Utp20, Utp25, Utp3, Utp4, Uvrag, Uvssa, Uxs1, Vac14, Vamp1, Vamp2, Vamp4, Vamp8, Vapa, Vapb, Vars1, Vasp, Vav1,
Vav2, Vav3, Vcan, Vcf1, Vcpip1, Vcpkmt, Vdac1, Vdac2, Vdac3, Vegfa, Vegfc, Vgf, Vgll4, Vhl, Vim, Vipas39, Vipr1, Vkorc1, Vkorc1l1, Vldlr, Vma12, Vma21, Vma22, Vmac, Vmn1r4,
Vmp1, Vopp1, Vpreb1a, Vps11, Vps13b, Vps13d, Vps16, Vps25, Vps26a, Vps26b, Vps28, Vps33a, Vps35, Vps35l, Vps37a, Vps37b, Vps37c, Vps39, Vps4b, Vps51, Vps53, Vps54, Vps72, Vps8, Vps9d1,
Vrk1, Vrk2, Vsig1, Vsig8, Vsir, Vta1, Vti1a, Vti1b, Vwa1, Vwa3a, Vwa3b, Vwa5a, Vwa5b2, Vwa8, Vwf, Wac, Wapl, Wars1, Was, Wasf1, Wasf2, Washc1, Washc2, Washc3, Washc4,
Washc5, Wasl, Wbp11, Wbp1l, Wbp2, Wbp4, Wdfy1, Wdfy2, Wdfy3, Wdfy4, Wdhd1, Wdpcp, Wdr1, Wdr11, Wdr12, Wdr13, Wdr18, Wdr24, Wdr25, Wdr26, Wdr3, Wdr33, Wdr36, Wdr37, Wdr38,
Wdr4, Wdr41, Wdr43, Wdr45b, Wdr47, Wdr48, Wdr5, Wdr53, Wdr54, Wdr55, Wdr59, Wdr5b, Wdr62, Wdr7, Wdr70, Wdr73, Wdr74, Wdr76, Wdr77, Wdr81, Wdr82, Wdr83, Wdr86, Wdr89, Wdr90,
Wdr91, Wdsub1, Wdtc1, Wee1, Wfdc10, Wfdc17, Wfdc21, Wfdc3, Whamm, Whrn, Wif1, Wipf1, Wipf2, Wipi2, Wiz, Wnk1, Wnk4, Wnt1, Wnt16, Wnt5b, Wnt6, Wrap53, Wrnip1, Wsb1, Wsb2,
Wscd2, Wtap, Wwc1, Wwc2, Wwox, Wwp1, Xab2, Xaf1, Xbp1, Xcr1, Xdh, Xiap, Xkr5, Xkr6, Xkr8, Xndc1, Xntrpc, Xpa, Xpnpep1, Xpnpep2, Xpnpep3, Xpo1, Xpo4, Xpo5, Xpo6,
Xpo7, Xpot, Xrcc3, Xrcc4, Xrcc5, Xrcc6, Xrn1, Xrn2, Xrra1, Xtbd1, Xylb, Xylt2, Yae1d1, Yaf2, Yap1, Yars1, Yars2, Ybx1, Yes1, Yif1a, Yif1b, Yipf1, Yipf2, Yipf3, Yipf4,
Yipf5, Yipf6, Yjefn3, Yju2, Yju2b, Ylpm1, Yme1l1, Yod1, Ypel1, Ypel3, Ypel4, Ypel5, Yrdc, Ythdc1, Ythdf1, Ythdf2, Ythdf3, Ywhab, Ywhae, Ywhag, Ywhah, Ywhaq, Ywhaz, Yy1, Yy2,
Zap70, Zbbx, Zbed6, Zbp1, Zbtb1, Zbtb10, Zbtb11, Zbtb14, Zbtb16, Zbtb17, Zbtb18, Zbtb2, Zbtb20, Zbtb21, Zbtb24, Zbtb25, Zbtb26, Zbtb3, Zbtb32, Zbtb35, Zbtb37, Zbtb38, Zbtb4, Zbtb40, Zbtb43,
Zbtb44, Zbtb45, Zbtb46, Zbtb47, Zbtb48, Zbtb49, Zbtb5, Zbtb6, Zbtb7a, Zbtb7b, Zbtb8os, Zbtb9, Zc2hc1a, Zc3h10, Zc3h11a, Zc3h12a, Zc3h12c, Zc3h13, Zc3h14, Zc3h15, Zc3h18, Zc3h3, Zc3h4, Zc3h6, Zc3h7a,
Zc3h8, Zc3hav1, Zc3hav1l, Zc3hc1, Zcchc10, Zcchc14, Zcchc2, Zcchc4, Zcchc7, Zcchc8, Zcchc9, Zcwpw1, Zdhhc12, Zdhhc13, Zdhhc16, Zdhhc17, Zdhhc18, Zdhhc20, Zdhhc21, Zdhhc3, Zdhhc4, Zdhhc5, Zdhhc6, Zdhhc9, Zeb1,
Zeb2, Zer1, Zfand2a, Zfand2b, Zfand3, Zfand5, Zfas1, Zfat, Zfc3h1, Zfhx2, Zfp1003, Zfp105, Zfp106, Zfp109, Zfp11, Zfp110, Zfp111, Zfp113, Zfp119a, Zfp119b, Zfp12, Zfp141, Zfp143, Zfp146, Zfp148,
Zfp160, Zfp169, Zfp174, Zfp184, Zfp207, Zfp217, Zfp219, Zfp235, Zfp236, Zfp24, Zfp248, Zfp251, Zfp26, Zfp260, Zfp263, Zfp266, Zfp27, Zfp276, Zfp277, Zfp28, Zfp280b, Zfp280d, Zfp287, Zfp292, Zfp318,
Zfp319, Zfp322a, Zfp324, Zfp326, Zfp329, Zfp335, Zfp341, Zfp346, Zfp36, Zfp366, Zfp367, Zfp36l1, Zfp36l2, Zfp36l3, Zfp382, Zfp384, Zfp385a, Zfp386, Zfp397, Zfp398, Zfp407, Zfp410, Zfp414, Zfp420, Zfp422,
Zfp426, Zfp429, Zfp438, Zfp444, Zfp446, Zfp451, Zfp455, Zfp456, Zfp459, Zfp46, Zfp472, Zfp493, Zfp51, Zfp511, Zfp512, Zfp512b, Zfp513, Zfp516, Zfp518a, Zfp532, Zfp54, Zfp541, Zfp553, Zfp558, Zfp560,
Zfp568, Zfp574, Zfp575, Zfp58, Zfp583, Zfp592, Zfp593os, Zfp597, Zfp598, Zfp60, Zfp607b, Zfp608, Zfp61, Zfp617, Zfp618, Zfp619, Zfp62, Zfp622, Zfp623, Zfp628, Zfp637, Zfp639, Zfp64, Zfp641, Zfp644,
Zfp646, Zfp652, Zfp655, Zfp658, Zfp661, Zfp663, Zfp668, Zfp672, Zfp68, Zfp687, Zfp688, Zfp69, Zfp691, Zfp696, Zfp697, Zfp703, Zfp706, Zfp709, Zfp710, Zfp715, Zfp719, Zfp729a, Zfp740, Zfp746, Zfp747l1,
Zfp748, Zfp758, Zfp760, Zfp764, Zfp768, Zfp771, Zfp777, Zfp784, Zfp787, Zfp788, Zfp800, Zfp809, Zfp81, Zfp811, Zfp82, Zfp821, Zfp825, Zfp827, Zfp830, Zfp84, Zfp846, Zfp865, Zfp866, Zfp868, Zfp87,
Zfp871, Zfp9, Zfp91, Zfp938, Zfp94, Zfp940, Zfp942, Zfp943, Zfp944, Zfp948, Zfp949, Zfp954, Zfp956, Zfp958, Zfp959, Zfp961, Zfp963, Zfp971, Zfp981, Zfp988, Zfp994, Zfpl1, Zfr, Zfr2, Zfyve1,
Zfyve16, Zfyve19, Zfyve21, Zfyve26, Zfyve27, Zfyve28, Zfyve9, Zgpat, Zgrf1, Zhx1, Zhx2, Zic4, Zkscan1, Zkscan17, Zkscan3, Zkscan6, Zkscan8, Zmat2, Zmat3, Zmat5, Zmiz2, Zmym1, Zmym5, Zmym6, Zmynd10,
Zmynd11, Zmynd12, Zmynd15, Zmynd19, Zmynd8, Znfx1, Zng1, Znhit1, Znhit6, Znrd2, Znrf1, Znrf2, Znrf3, Zp2, Zpbp, Zpbp2, Zpld2, Zpr1, Zranb1, Zranb2, Zranb3, Zrsr2, Zrsr2-ps1, Zscan12, Zscan2,
Zscan21, Zscan22, Zscan25, Zscan29, Zscan30, Zswim1, Zswim3, Zswim6, Zswim7, Zswim8, Zswim9, Zup1, Zw10, Zwilch, Zyg11a, Zyg11b, Zyx, Zzef1, Zzz3

Transcription factor: Irf3 (interferon regulatory factor 3)
